Organism: Homo sapiens
Source: Gene Ontology annotations
Aspect: molecular function
Evidence codes: IDA direct assay

Genes annotated directly (1):
- KIF18A (kinesin family member 18A): enables, IDA PMID:17346968

GO term: tubulin-dependent ATPase activity
Catalysis of the reaction: ATP + H2O = ADP + phosphate. This reaction requires the presence of a tubulin dimer to accelerate release of ADP and phosphate.
Identifier: GO:0070463
Synonyms: tubulin-activated ATPase activity
Parent terms: is a ATP-dependent activity
